KCNN1 (Homo sapiens): relations recorded in curated interaction databases

KCNN1 interacts with CALM1 (IntAct/BioGRID) [PMID 32296183]; CALM2 (IntAct/BioGRID) [PMID 32296183]; CALM3 (IntAct/BioGRID) [PMID 32296183]; DSCAM (IntAct) [PMID 35914814]; FXR1 (IntAct/BioGRID) [PMID 21653829]; GRB2 (IntAct) [PMID 17474147]; MAP3K5 (IntAct) [PMID 16316999]; RPS18 (IntAct/BioGRID) [PMID 30021884].